Organism: Homo sapiens
Source: Biocyc, Enrichment Map gene sets

Genes (12):
- POR (cytochrome p450 oxidoreductase)
- CYP1A2 (cytochrome P450 family 1 subfamily A member 2)
- CYP2A6 (cytochrome P450 family 2 subfamily A member 6)
- MAOA (monoamine oxidase A)
- CYP2C19 (cytochrome P450 family 2 subfamily C member 19)
- CYP2U1 (cytochrome P450 family 2 subfamily U member 1)
- CYP1B1 (cytochrome P450 family 1 subfamily B member 1)
- SULT1A1 (sulfotransferase family 1A member 1)
- CYP2S1 (cytochrome P450 family 2 subfamily S member 1)
- SULT1A2 (sulfotransferase family 1A member 2)
- CYP4X1 (cytochrome P450 family 4 subfamily X member 1)
- UGT2B11 (UDP glucuronosyltransferase family 2 member B11)

Pathway: superpathway of melatonin degradation
Identifier: PWY-6402
